dorsal convergence
Danio rerio, ZFIN single-gene phenotypes, by affected structure or process

The directed migration of individual cells and small groups of cells toward the dorsal midline during gastrulation. This process does not require cell rearrangement.

Identifier: GO:0060030
Parent terms: is a cell migration involved in gastrulation; part of convergent extension involved in gastrulation
Aspect: biological process

Genes whose perturbation gives this phenotype (22):
- pitx2 (paired-like homeodomain 2): (decreased process quality) pitx2<ups6/ups6> ZDB-PUB-180629-6
- lpp (LIM domain containing preferred translocation partner in lipoma): (disrupted) AB + MO1-lpp ZDB-PUB-080630-16
- zeb1b (zinc finger E-box binding homeobox 1b): (process quality) WT + MO2-zeb1b ZDB-PUB-130610-63
- mks1 (MKS transition zone complex subunit 1): (delayed) WT + MO2-mks1 ZDB-PUB-080311-9
- ptenb (phosphatase and tensin homolog B): (disrupted) AB/TU + MO1-ptenb ZDB-PUB-110518-6
- zeb2a (zinc finger E-box binding homeobox 2a): (disrupted) WT + MO1-zeb2a ZDB-PUB-080327-2
- cdh2 (cadherin 2, type 1, N-cadherin (neuronal)): (disrupted) cdh2<m117/m117> ZDB-PUB-071210-3
- vangl2 (VANGL planar cell polarity protein 2): (delayed) vangl2<m144/m144> (AB) ZDB-PUB-970210-10; (delayed) vangl2<m778/m778> (AB) ZDB-PUB-970210-10; (delayed) vangl2<m747/m747> (AB) ZDB-PUB-970210-10; 1 more
- cfl1 (cofilin 1): (decreased process quality) AB/TU + MO2-cfl1 ZDB-PUB-110110-17
- lurap1 (leucine rich adaptor protein 1): (process quality) lurap1<sdu20/sdu20> ZDB-PUB-171109-4
- cldne (claudin e): (delayed) AB + MO2-cldne ZDB-PUB-091221-22; (delayed) AB + MO1-cldne ZDB-PUB-091221-22
- ryk (receptor like tyrosine kinase): (disrupted) WT + MO1-ryk ZDB-PUB-100730-13
- has2 (hyaluronan synthase 2): (disrupted) WT + MO1-has2 ZDB-PUB-070303-41
- alcamb (activated leukocyte cell adhesion molecule b): (delayed) WIK/AB + MO1-alcamb ZDB-PUB-091221-5
- gpc4 (glypican 4): (delayed) gpc4<m119/m119> (AB) ZDB-PUB-970210-10
- lzts2a (leucine zipper, putative tumor suppressor 2a): (decreased duration) WT + MO1-lzts2a ZDB-PUB-111117-24
- cxcr4a (C-X-C motif chemokine receptor 4a): (disrupted) WT + MO1-cxcr4a ZDB-PUB-130806-15; (disrupted) ha01Tg + MO1-cxcr4a ZDB-PUB-130806-15; (delayed) WT + MO1-cxcr4a ZDB-PUB-080826-45
- afp4 (antifreeze protein type IV): (process quality) WT + MO3-afp4 ZDB-PUB-140712-4
- hwa (huluwa): (decreased occurrence) hwa<tsu01sm>; tsu2014Tg ZDB-PUB-181127-52
- ptpra (protein tyrosine phosphatase receptor type A): (decreased rate) ptpra<hu3334/hu3334> ZDB-PUB-100302-20
- tbx16 (T-box transcription factor 16): (disrupted) tbx16<b104/b104> (AB) ZDB-PUB-970210-12; (disrupted) tbx16<tq5/tq5> ZDB-PUB-970210-12; (disrupted) tbx16<tm41/tm41> ZDB-PUB-970210-12
- bmp2b (bone morphogenetic protein 2b): (disrupted) WT + MO1-bmp2b ZDB-PUB-070303-41
